CADASIL pathway
Homo sapiens, Rat Genome Database Pathway Ontology annotations

CADASIL - cerebral autosomal dominant arteriopathy with subcortical infarcts and leukoencephalopathy - a disease of the small cerebral arteries characterized by subcortical stroke and vascular dementia. It is associated with mutations in the Notch3 gene. More than fifty mutations are clustered within the first EGF repeats and involve the gain or loss of a cysteine.

Identifier: PW:0000346
Parent terms: is a cerebral arterial diseases pathway
Evidence codes: IDA direct assay

Genes annotated directly (1):
- NOTCH3 (notch receptor 3): IDA PMID:9388399
